Organism: Mus musculus
Source: Alliance of Genome Resources curated wild-type expression
Aspect: anatomical structure

Genes expressed here (29):
- Wnt5a (WNT family member 5A): (TS25, RNA in situ)
- Fgf10 (fibroblast growth factor 10): (TS25, RNA in situ); (TS25, RNA in situ) PMID:21905163
- Gata2 (GATA binding protein 2): (TS25, RNA in situ); (TS25, RNA in situ) PMID:21905163
- Wnt2 (WNT family member 2): (TS25, RNA in situ)
- Pelo (pelota mRNA surveillance and ribosome rescue factor): (TS25, RNA in situ); (TS25, RNA in situ) PMID:21905163
- Snai1 (snail family zinc finger 1): (TS25, RNA in situ)
- Fzd7 (frizzled class receptor 7): (TS25, RNA in situ)
- Adgre1 (adhesion G protein-coupled receptor E1): (TS25, RNA in situ) PMID:21905163; (TS25, RNA in situ)
- Srd5a2 (steroid 5 alpha-reductase 2): (TS25, RNA in situ); (TS25, RNA in situ) PMID:21905163
- Wnt9a (WNT family member 9A): (TS25, RNA in situ)
- Frzb (frizzled-related protein): (TS25, RNA in situ) PMID:21905163; (TS25, RNA in situ)
- Twist2 (twist basic helix-loop-helix transcription factor 2): (TS25, RNA in situ) PMID:21905163; (TS25, RNA in situ)
- Rspo4 (R-spondin 4): (TS25, RNA in situ)
- Dnmt1 (DNA methyltransferase 1): (TS26, RNA in situ)
- Dnmt3a (DNA methyltransferase 3A): (TS27, RNA in situ); (TS26, RNA in situ); 2 more
- Zeb2 (zinc finger E-box binding homeobox 2): (TS25, RNA in situ)
- Snai2 (snail family zinc finger 2): (TS25, RNA in situ); (TS25, RNA in situ) PMID:21905163
- Rspo2 (R-spondin 2): (TS25, RNA in situ)
- Wnt3a (WNT family member 3A): (TS25, RNA in situ)
- Kdm1a (lysine (K)-specific demethylase 1A): (TS25, RNA in situ)
- Wnt11 (WNT family member 11): (TS25, RNA in situ)
- Foxf1 (forkhead box F1): (TS25, RNA in situ); (TS25, RNA in situ) PMID:21905163
- Rnf187 (ring finger protein 187): (TS25, RNA in situ) PMID:21905163; (TS25, RNA in situ)
- Wnt2b (wingless-type MMTV integration siteWNT): (TS25, RNA in situ)
- Wnt5b (WNT family member 5B): (TS25, RNA in situ)
- Rspo3 (R-spondin 3): (TS25, RNA in situ)
- Twist1 (twist basic helix-loop-helix transcription factor 1): (TS25, RNA in situ) PMID:21905163
- Ddr2 (discoidin domain receptor family, member 2): (TS25, RNA in situ) PMID:21905163; (TS25, RNA in situ)
- Etv1 (ets variant 1): (TS25, RNA in situ); (TS25, RNA in situ) PMID:21905163

Structure: submucosa of ventral pelvic urethra of female
The submucosa of ventral pelvic urethra of female (TS:25-TS:28) is the mesenchymal layer located below the muscularis mucosa of pelvic urethra, between the muscularis mucosa and muscle layer of pelvic urethra, comprised of mesenchymal/fibroblastic cells. Marked by Foxf1a mRNA at E17. Can be distinguished from the lamina propria of pelvic urethra as it does not express Snai1 mRNA at E17.
Identifier: EMAPA:32308
Parent terms: part of mesenchymal layer of ventral pelvic urethra of female; part of submucosa of pelvic urethra of female
